Organism: Homo sapiens
Source: Harmonizome dataset GeneRIF Biological Term Annotations
Set type: biological term
Association: gene-biological term associations from literature-supported statements describing functions of genes
Measurement: association by literature curation

Genes (533):
ABCA1, ABCA4, ABCB11, ABCB4, ABCC8, ABCD1, ABCD4, ABL1, ABL2, ACTA1, ACTA2, ACTG1, ACVR1, ADIPOQ, ADORA2A, AFG3L2, AFP, AGT, AGTR1, AHI1, AIMP2, AKT1, ALB, ALMS1, ANKH,
ANKK1, APOA1, APOC1, APOE, APP, APRG1, AR, ARSA, ASAH1, ASCL1, ATN1, ATP13A2, ATP6V0A4, ATP7A, ATP8B1, ATXN1, ATXN2, ATXN3, AVP, B2M, BAD, BCL2, BCR, BDKRB1, BDNF,
BEST1, BFSP2, BIN1, BIRC5, BMP4, BRAF, BSG, C1QTNF5, C9orf72, CA9, CACNA1A, CACNA1F, CADM1, CAPN3, CARD9, CARS2, CASP1, CASP3, CASP9, CCDC50, CCL2, CCL20, CCL22, CCL3, CCL4,
CCL7, CCN2, CCN4, CCN6, CCND1, CCR2, CCR5, CD247, CD44, CD7, CDA, CDK1, CDK5, CDKN1A, CDKN2A, CEBPB, CFH, CFL1, CFL2, CFTR, CGA, CGB3, CHD3, CHI3L1, CHRM1,
CHRM2, CHRM4, CLN6, CLPB, CLSTN1, CLU, CNGA3, CNGB3, CNR1, COCH, COL18A1, COL6A2, COL9A3, CPB2, CRHR1, CRP, CRYAA, CRYBA1, CRYBB2, CSF1R, CSF2, CST3, CSTB, CTCF, CTLA4,
CTNNB1, CX3CR1, CXCL13, CXCL8, CXCL9, CXCR3, CXCR4, CYBA, CYLD, DAOA, DBH, DCLK1, DCTN1, DCUN1D1, DFNA18, DFNA24, DGUOK, DKK1, DMPK, DNAJB6, DNMT1, DNMT3A, DNMT3B, DOK7, DPP6,
DPYSL5, DRD2, DYSF, EGFR, EGR2, EIF2AK3, EIF2B2, EIF2B5, EIF4E, ELAVL1, ENG, ENPP1, EPHA2, EPHB2, EPM2A, EPO, EPOR, ERAP1, ERBB2, ESR1, ETHE1, F2R, F8, FAS, FASLG,
FBN1, FBXO7, FCER1A, FCER2, FCRL1, FCRL2, FCRL3, FCRL4, FCRL5, FERMT1, FGF2, FGF23, FHIT, FHL2, FKRP, FLNC, FOXP2, FOXP3, FUS, FXN, GAST, GBA1, GCDH, GCK, GDAP1,
GDF15, GFER, GH1, GJB1, GJB2, GJB3, GJB4, GJB6, GLA, GNAS, GOSR2, GPT, GPX3, GRK2, GRM5, GRN, GRXCR2, GSK3A, GSK3B, GSS, GUCA1A, GUCY2D, GZMB, HEY1, HGF,
HIF1A, HLA-A, HLA-DPB1, HLA-DRB1, HMGB1, HMOX1, HMOX2, HMX1, HNF1A, HNF1B, HOXC13, HTR2A, HTT, IAPP, ICAM1, ICOS, IDO1, IFIH1, IFNB1, IFNG, IGF1, IGF1R, IGFBP2, IGFBP3, IGFBP7,
IGHMBP2, IKBKG, IL10, IL18, IL1B, IL1RN, IL2, IL21, IL2RG, IL3, IL33R, IL4, IL6, IL7R, IL9, INS, IRS1, IRS2, ITGA1, ITGA2, ITGA4, ITPR1, JPH3, JUN, KCNA7,
KCNC1, KCNC3, KCNQ4, KCTD7, KIF1B, KL, KLF7, KLK1, KLK7, LAMP2, LCN2, LEP, LEPR, LMNA, LORICRIN, LOXHD1, LPL, LRAT, LRFN5, LRRK2, LUM, MAP2K1, MAPK1, MAPK8IP1, MAPT,
MBL2, MECP2, MEF2A, MEF2C, MEFV, MIF, MINK1, MIR100, MIR106B, MIR148A, MIR200C, MIR205, MIR29A, MIR29C, MLF1, MMP1, MMP13, MMP2, MMP3, MMP9, MPV17, MPZ, MRE11, MT-ATP6, MT-ATP8,
MT-ND6, MT-TI, MT-TS1, MT-TV, MTHFR, MTNR1B, MUC1, MUC16, MUC5B, MX1, MYBPC3, MYH9, MYO3A, MYO6, NAMPT, NAT2, NDUFS1, NEFH, NEFL, NFE2L2, NGF, NOS1, NOS2, NOS3, NPPA,
NPPB, NPPC, NQO1, NR0B1, NR1H3, NR2E3, NR3C2, NR5A1, NRAS, NRIP1, NTRK2, NTRK3, NXF5, OPN1LW, OPN1MW, OPTN, P2RX2, PABPN1, PALLD, PANK2, PAPPA, PARP1, PAX6, PDCD1, PDCD5,
PDE10A, PDGFB, PDGFC, PEBP1, PELO, PEX10, PHLDA1, PIK3C3, PIN1, PINK1, PITX3, PJVK, PLA2G6, PLAUR, PLP1, PODXL, POLG, POLG2, POLRMT, PON1, PPP1R3D, PRF1, PRICKLE1, PRKAG2, PRKCD,
PRKN, PRM1, PRM2, PRNP, PROM1, PROP1, PROZ, PRPH, PRPS1, PRSS1, PSEN1, PTEN, PTGS2, PTH, PTPN11, PTX3, RASSF1, RB1, RBCK1, RBM28, RDH12, RDH5, RELB, RHOBTB2, RLBP1,
RNR2, ROBO3, RPE65, RRM2B, RS1, S100A8, S100A9, SACS, SAMHD1, SCARB2, SCGB1A1, SCN5A, SCN9A, SCRIB, SDHA, SELE, SELL, SELP, SEMA4D, SEPSECS, SERPINE1, SERPINI1, SFRP2, SGSH, SIGLEC1,
SLC25A19, SLC25A4, SLC26A4, SLC4A1, SLITRK6, SLPI, SMN1, SMN2, SMURF2, SNAI1, SNCA, SNCG, SOCS2, SOCS3, SOD1, SOD3, SPG7, SPINK1, SPP1, SQSTM1, SRR, STAT1, STAT3, SULT1A1, SYK,
SYNE4, TALDO1, TARDBP, TBP, TECTA, TERC, TERT, TFAM, TFCP2, TFF1, TGFA, TGFB1, TGM3, TH, TIMM8A, TK2, TLR2, TLR9, TM6SF2, TNC, TNF, TNFRSF17, TNFSF11, TNFSF12, TOMM40,
TOP1, TOP2A, TP53, TP63, TPH2, TPI1, TRAPPC11, TRPC6, TRPM4, TRPV1, TRPV2, TRPV4, TSHB, TTBK2, TTPA, TTR, TWIST1, TWNK, TYK2, UXT, VAMP8, VCAM1, VCAN, VCP, VEGFA,
VEGFC, VIP, WFS1, WNT1, WWOX, XCL1, XYLT1, ZAR1

Set: progressive
